Relations of Homo sapiens ACKR2 in curated interaction databases, through Pathway Commons

ACKR2 interacts with ACAD9 (BioGRID) [PMID 33961781]; ADGRE5 (BioGRID) [PMID 33961781]; APOB (BioGRID) [PMID 33961781]; APP (BioGRID) [PMID 21832049]; ARL6IP5 (BioGRID) [PMID 33961781]; ATP12A (BioGRID) [PMID 33961781]; ATP2B4 (BioGRID) [PMID 33961781]; ATP5IF1 (BioGRID) [PMID 33961781]; ATP9A (BioGRID) [PMID 33961781]; CAV2 (BioGRID) [PMID 33961781]; CCL11 (HPRD) [PMID 9405404]; CCL13 (BioGRID/HPRD) [PMID 9405404]; CCL14 (BioGRID/HPRD) [PMID 9405404]; CCL19 (HPRD) [PMID 10706668]; CCL2 (HPRD) [PMID 9364936]; CCL21 (HPRD) [PMID 10706668]; CCL25 (HPRD) [PMID 10706668]; CCL27 (HPRD) [PMID 11821900]; CCL28 (HPRD) [PMID 10781587]; CCL3 (HPRD) [PMID 9405404]; CCL3L1 (HPRD) [PMID 10364178]; CCL3L3 (HPRD) [PMID 10364178]; CCL4 (HPRD) [PMID 9405404]; CCL5 (BioGRID/HPRD) [PMID 9405404]; CCL7 (BioGRID/HPRD) [PMID 9364936, 9405404].
ACKR2 interacts with CCL8 (BioGRID/HPRD) [PMID 9405404]; CDK18 (BioGRID) [PMID 28514442, 33961781]; CDS1 (BioGRID) [PMID 33961781]; CERS2 (BioGRID) [PMID 33961781]; CERS4 (BioGRID) [PMID 33961781]; CMTM6 (BioGRID) [PMID 33961781]; CREB3 (IntAct/BioGRID) [PMID 29892012]; CUX1 (BioGRID) [PMID 33961781]; DERL2 (BioGRID) [PMID 33961781]; DGAT1 (BioGRID) [PMID 33961781]; ECSIT (BioGRID) [PMID 33961781]; EFNA5 (IntAct/BioGRID) [PMID 32296183]; EFNB1 (BioGRID) [PMID 33961781]; ENDOD1 (BioGRID) [PMID 33961781]; ERMP1 (BioGRID) [PMID 33961781]; FAM241B (BioGRID) [PMID 33961781]; GHITM (BioGRID) [PMID 33961781]; GJA8 (IntAct/BioGRID) [PMID 32296183]; GOLGA5 (BioGRID) [PMID 33961781]; GOLM1 (BioGRID) [PMID 33961781]; KCNN4 (BioGRID) [PMID 33961781]; KDELR1 (BioGRID) [PMID 33961781]; KIAA2013 (BioGRID) [PMID 33961781]; LETMD1 (BioGRID) [PMID 33961781]; MBOAT7 (BioGRID) [PMID 33961781].
ACKR2 interacts with MS4A1 (IntAct/BioGRID) [PMID 32296183]; NDUFAF1 (BioGRID) [PMID 33961781]; NIPAL4 (IntAct/BioGRID) [PMID 32296183]; NTSR1 (BioGRID) [PMID 33961781]; PDCD2 (BioGRID) [PMID 33961781]; PGAP4 (BioGRID) [PMID 33961781]; PIGG (BioGRID) [PMID 33961781]; PIGU (BioGRID) [PMID 33961781]; PRELP (BioGRID) [PMID 33961781]; PTDSS2 (BioGRID) [PMID 33961781]; PTPN1 (BioGRID) [PMID 33961781]; PTPN2 (BioGRID) [PMID 33961781]; RABL3 (BioGRID) [PMID 33961781]; REEP4 (BioGRID) [PMID 33961781]; RER1 (BioGRID) [PMID 33961781]; RFT1 (BioGRID) [PMID 33961781]; SACM1L (IntAct/BioGRID) [PMID 32296183]; SCAMP2 (BioGRID) [PMID 33961781]; SEC62 (BioGRID) [PMID 33961781]; SIGMAR1 (BioGRID) [PMID 33961781]; SLC13A4 (IntAct/BioGRID) [PMID 32296183]; SLC19A2 (BioGRID) [PMID 33961781]; SLC4A2 (BioGRID) [PMID 33961781]; SLC7A1 (BioGRID) [PMID 33961781]; SLX9 (BioGRID) [PMID 33961781].
ACKR2 interacts with SUN1 (BioGRID) [PMID 33961781]; SURF4 (BioGRID) [PMID 33961781]; TMEM126A (BioGRID) [PMID 33961781]; TMEM167B (IntAct/BioGRID) [PMID 32296183]; TMEM223 (BioGRID) [PMID 33961781]; TMEM43 (BioGRID) [PMID 33961781]; TMEM87A (BioGRID) [PMID 33961781]; TRPM4 (BioGRID) [PMID 33961781]; TTC39A (BioGRID) [PMID 33961781]; UNC93B1 (BioGRID) [PMID 33961781]; VKORC1L1 (BioGRID) [PMID 33961781]; WFS1 (BioGRID) [PMID 33961781]; YIF1B (BioGRID) [PMID 33961781]; YIPF3 (BioGRID) [PMID 33961781]; YIPF5 (BioGRID) [PMID 33961781].